Set: srebf1
Organism: Homo sapiens
Source: Harmonizome dataset GeneRIF Biological Term Annotations
Set type: biological term
Association: gene-biological term associations from literature-supported statements describing functions of genes
Measurement: association by literature curation
sterol regulatory element binding transcription factor 1. This gene encodes a transcription factor that binds to the sterol regulatory element-1 (SRE1), which is a decamer flanking the low density lipoprotein receptor gene and some genes involved in sterol biosynthesis. The protein is synthesized as a precursor that is attached to the nuclear membrane and endoplasmic reticulum. Following cleavage, the mature protein translocates to the nucleus and activates transcription by binding to the SRE1. Sterols inhibit the cleavage of the precursor, and the mature nuclear form is rapidly catabolized, thereby reducing transcription. The protein is a member of the basic helix-loop-helix-leucine zipper (bHLH-Zip) transcription factor family. This gene is located within the Smith-Magenis syndrome region on chromosome 17. Two transcript variants encoding different isoforms have been found for this gene. [provided by RefSeq, Jul 2008] (NCBI Entrez Gene Database, 6720)

Genes (6):
SREBF1 ABCG8 ATPAF2 TOM1L2 HMGCR INSIG1
